Set: cAMP receptor, G-protein-independent pathways inferred from amoeba model
Species: Homo sapiens
Database: Enrichr library BioPlanet 2019
Set type: genes taking part in a curated pathway
Resource: https://tripod.nih.gov/bioplanet/

Genes (9):
STAT5B, STAT3, STAT2, MAPK1, STAT1, STAT6, STAT4, KLF6, STAT5A
